Melanocyte, Embryo
Mus musculus, CellMarker 2.0

Cell Ontology: CL:0000148
Papers: The single-cell transcriptional landscape of mammalian organogenesis. Nature 2019 (PMID 30787437)
Tissue: Embryo
Condition: normal

Marker genes (3):
- Trpm1 (transient receptor potential cation channel, subfamily M, member 1): experiment (PMID 30787437)
- Tyr (tyrosinase): experiment (PMID 30787437)
- Pmel (premelanosome protein): experiment (PMID 30787437)
